# increased adrenal gland tumor incidence

Organism: Mus musculus
Source: Mouse Genome Informatics, Mammalian Phenotype annotations of single-gene genotypes

greater than the expected number of neoplams in the adrenal gland occurring in a specific population in a given time period

Genes whose perturbation gives this phenotype (4):
- Inha (inhibin alpha): Inha<tm1Bay>/Inha<tm1Bay> PMID:17652186
- Men1 (multiple endocrine neoplasia 1): Men1<tm1Ctre>/Men1<+> PMID:11158604; Men1<tm1.1Ctre>/Men1<+> PMID:17893233; Men1<tm1.1Ctre>/Men1<+> PMID:17409423; 1 more
- Nf1 (neurofibromin 1): Nf1<tm1Tyj>/Nf1<+> PMID:7920653
- Pten (phosphatase and tensin homolog): Pten<tm1Mak>/Pten<+> PMID:10910075; Pten<tm1Mak>/Pten<+> PMID:15492213; Pten<tm1.1Gle>/Pten<+> PMID:20194734; 2 more

Further genes annotated to more specific terms (9):
- Braf (B-Raf proto-oncogene, serine/threonine kinase)
- Cdkn2c (cyclin dependent kinase inhibitor 2C)
- Dkc1 (dyskeratosis congenita 1, dyskerin)
- Hmgn1 (high mobility group nucleosomal binding domain 1)
- Rb1 (RB transcriptional corepressor 1)
- Ret (ret proto-oncogene)
- Rgsc1324
- Rgsc1328
- Sptbn1 (spectrin beta, non-erythrocytic 1)

Identifier: MP:0002031
Synonyms: increased adrenal gland tumour incidence
Parent terms: is a abnormal adrenal gland morphology; is a increased gland tumor incidence
Child terms with annotated genes: increased pheochromocytoma incidence (11); increased adrenal gland adenoma incidence (1); increased adrenal cortical tumor incidence (2)
